# autosomal dominant nonsyndromic deafness 21

Organism: Xenopus laevis
Source: Alliance of Genome Resources disease annotations
Evidence codes: IEA electronic annotation

An autosomal dominant nonsyndromic deafness that has material basis in variation in the chromosome region 6p24.1-p22.3.

Associated genes (2):
- ripor2.L (RHO family interacting cell polarization regulator 2 L homeolog): implicated via orthology, IEA based on RIPOR2 (Hsa)
- ripor2.S (RHO family interacting cell polarization regulator 2 S homeolog): implicated via orthology, IEA based on RIPOR2 (Hsa)

Identifier: DOID:0110551
Synonyms: autosomal dominant deafness 21; autosomal dominant nonsyndromic hearing loss 21; DFNA21
Parent terms: is a autosomal dominant nonsyndromic deafness
